# PMC2537559__F3

Organism: Homo sapiens
Source: Harmonizome dataset PFOCR Pathway Figure Associations 2023
Set type: pathway

Glycolysis pathway (Pathway Figure Optical Character Recognition, )

Genes (9):
ENO3, LDHB, PGAM2, PGAM1, ENO2, LDHC, ENO1, CS, LDHA

Study: PMC2537559
Link: https://pfocr.wikipathways.org/figures/PMC2537559__F3.html
